DSC2
Homo sapiens, Harmonizome dataset Pathway Commons Protein-Protein Interactions

desmocollin 2. This gene encodes a member of the desmocollin protein subfamily. Desmocollins, along with desmogleins, are cadherin-like transmembrane glycoproteins that are major components of the desmosome. Desmosomes are cell-cell junctions that help resist shearing forces and are found in high concentrations in cells subject to mechanical stress. This gene is found in a cluster with other desmocollin family members on chromosome 18. Mutations in this gene are associated with arrhythmogenic right ventricular dysplasia-11, and reduced protein expression has been described in several types of cancer. Alternative splicing results in multiple transcript variants. [provided by RefSeq, Feb 2015] (NCBI Entrez Gene Database, 1824)

Link: http://www.ncbi.nlm.nih.gov/gene/1824
Set type: interacting protein
Association: protein-protein associations from low-throughput or high-throughput protein-protein interaction data
Measurement: association by data aggregation

Genes (457):
ACADM, ACOX1, ACTA2, ACTB, ACTBL2, ACTN1, AGL, AGO1, AGO2, AHCY, AHNAK, AIFM1, ALB, ALDH2, ALDH3A2, ALDH9A1, ALDOC, ALYREF, AMPD1, ANK2, ANXA1, ANXA2, ANXA4, ANXA7, APOBEC3B,
ARF1, ATG3, ATG4B, ATG7, ATP5F1A, ATP5F1B, ATP5F1C, ATP5MG, ATP5PO, BCKDHA, BRIX1, BUB3, C18orf32, C1QBP, CAD, CALML5, CALR, CANX, CAPZB, CARM1, CAT, CBR3, CCT2, CCT3, CCT4,
CCT8, CDC5L, CDK4, CFL1, CIRBP, CLIC1, CLTC, CLTCL1, COXFA4, CPSF6, CRKL, CSTB, CTPS1, CTSA, CTSD, CUL3, CYP2C8, CYP4Z2P, DAZAP1, DCD, DDB1, DDOST, DDX1, DDX17, DDX21,
DDX3X, DDX5, DGAT2L7P, DHX15, DHX30, DHX9, DLAT, DLD, DNAJB1, DNAJC10, DOK1, DSG1, DSG2, DSP, DUT, ECH1, EEF1A1, EEF1A2, EEF1B2, EEF1G, EEF2, EFTUD2, EIF4A1, EIF5A, EIF5A2,
ELAVL1, ENO1, ENO2, EPDR1, EPPK1, EWSR1, EXOSC9, EZR, F7, FAM91A1, FASN, FLCN, FLG2, FLNA, FLNB, FNIP1, FTSJ3, FUS, G3BP1, GABARAP, GABARAPL1, GABARAPL2, GAPDH, GART, GFAP,
GJA1, GPC6, GRWD1, GSN, GSTP1, GTF2I, GYG1, GYS1, H1-10, H1-2, H2AC4, H2BC13, H2BC21, H4C6, HACD3, HADHA, HADHB, HNRNPA1, HNRNPA2B1, HNRNPA3, HNRNPAB, HNRNPC, HNRNPD, HNRNPDL, HNRNPF,
HNRNPH1, HNRNPH2, HNRNPH3, HNRNPK, HNRNPL, HNRNPM, HNRNPR, HNRNPU, HNRNPUL1, HPRT1, HSD17B10, HSD17B4, HSP90AA1, HSP90AA2P, HSP90AB1, HSP90B1, HSPA1B, HSPA1L, HSPA4, HSPA5, HSPA6, HSPA7, HSPA8, HSPA9, HSPB1,
HSPD1, HSPE1, HSPH1, IGF2BP1, IGF2BP3, IGHG2, IGHM, IGKV1-5, ILF2, ILF3, IMPDH2, IPO5, JUP, KARS1, KBTBD6, KEAP1, KHSRP, KRT1, KRT10, KRT13, KRT14, KRT16, KRT17, KRT2, KRT24,
KRT3, KRT4, KRT5, KRT6A, KRT6B, KRT6C, KRT75, KRT76, KRT77, KRT82, KRT9, KYAT3, LDHA, LETM2, LGALS3BP, LGALS7B, LGMN, LMNA, LSM2, LYAR, MATR3, MCM3, MCM5, MDH2, MIF,
MOV10, MTHFD1, MYBBP1A, MYH9, MYL6, NACA, NAP1L1, NBR1, NCOA7, NEDD4, NEK9, NIF3L1, NIPSNAP1, NIPSNAP2, NME1, NPM1, NSMAF, NUCLEOLIN, NUDT1, NUDT21, NUP210, NUP214, NUP88, NXF1, PABPC1,
PABPC4, PABPN1, PAICS, PCBD1, PCBP1, PCBP2, PDIA3, PDIA6, PFN1, PFN2, PGAM2, PGK1, PHB1, PHGDH, PIP, PKM, PKP1, PKP2, PKP3, PLEC, PLOD1, PLOD3, PLS3, POF1B, POLR2A,
PPIA, PPP2CA, PPP2R1A, PPP2R2B, PRDX1, PRDX2, PRDX3, PRDX4, PRDX6, PRKCI, PRKDC, PRMT1, PRMT5, PRPF19, PRPF38B, PRPF39, PRPH, PRRC2C, PSMA6, PSMB1, PSMB2, PSMB5, PSMC3, PTBP1, PWP1,
QPCT, RAB15, RAB1A, RAB33B, RAB39A, RAB7A, RANBP6, RBBP4, RBBP6, RBM14, RBM34, RBM39, RBMXL2, RCBTB1, RCC2, RCN2, RDX, RO60, RPL10A, RPL10L, RPL11, RPL12, RPL13, RPL13A, RPL14,
RPL15, RPL18, RPL19, RPL21, RPL22, RPL23A, RPL24, RPL27, RPL3, RPL30, RPL31, RPL36, RPL4, RPL5, RPL6, RPL7A, RPL8, RPLP0, RPLP1, RPLP2, RPN1, RPS10, RPS13, RPS14, RPS16,
RPS17, RPS18, RPS19, RPS2, RPS20, RPS23, RPS24, RPS3, RPS4X, RPS5, RPS6, RPS7, RPS8, RPS9, RPTN, RSL1D1, RTCB, RUVBL2, RYK, S100A11, S100A16, S100A8, S100A9, SAMHD1, SDHA,
SDHB, SEC23A, SEC24A, SEC24B, SEC24C, SERBP1, SERPINB13, SERPINB2, SERPINB3, SERPINB4, SF3B3, SFN, SFPQ, SLC25A3, SLC25A5, SNRNP200, SNRNP70, SNRPB, SNRPC, SNRPD1, SNRPD2, SNRPD3, SNRPE, SNRPG, SPTAN1,
SPTBN1, SQSTM1, SRP14, SRRT, SRSF1, SRSF3, SRSF5, SRSF7, SSB, SSBP1, SSR4, STBD1, SUPT16H, SYNCRIP, TAF15, TAGLN2, TBC1D2B, TCP1, TENM3, TEX10, TF, TFG, TGM1, TIA1, TIAL1,
TIMM50, TMED10, TMEM160, TNRC6B, TOP1, TRA2A, TRAP1, TRIM21, TUBA1C, TUBA4A, TUBB, TUBB1, TUBB4B, TXN, U2AF2, U2SURP, UBA52, UBC, VDAC2, VIM, VTN, WBP2, WDR11, WDR45B, WDR77,
XRCC6, XRN2, YAE1, YTHDC2, YWHAB, YWHAE, YWHAZ
